Organism: Aspergillus nidulans FGSC A4
Source: Gene Ontology annotations
Aspect: biological process
Evidence codes: IBA biological aspect of ancestor; IEA electronic annotation

Genes annotated directly (3):
- ANIA_01474 (rRNA-processing endoribonuclease): involved in, IBA; IEA
- ANIA_04456 (ribosomal RNA-processing protein RRP9): involved in, IBA; IEA
- ANIA_10865 (rRNA-processing FCF1 family protein): involved in, IBA; IEA

Genes annotated directly: involved in, IEA (12):
ANIA_06265, ANIA_02147, pno1, ANIA_08183, ANIA_09398, mrd1, ANIA_07458, ANIA_05875, ANIA_02759, nop58, ANIA_05789, ANIA_00305

Genes annotated directly: involved in, IBA (6):
- nop9 (RNA-binding RNA processing protein NOP9)
- ANIA_04065 (KRI1 family protein)
- esf2
- rps21 (40S ribosomal protein eS21)
- ANIA_06088 (uncharacterized protein)
- ANIA_03652 (ribonuclease P protein subunit p40)

GO term: endonucleolytic cleavage in ITS1 to separate SSU-rRNA from 5.8S rRNA and LSU-rRNA from tricistronic rRNA transcript (SSU-rRNA, 5.8S rRNA, LSU-rRNA)
Endonucleolytic cleavage between the SSU-rRNA and the 5.8S rRNA of an rRNA molecule originally produced as a tricistronic rRNA transcript that contained the Small SubUnit (SSU) rRNA, the 5.8S rRNA, and the Large SubUnit (LSU) rRNA, in that order, from 5' to 3' along the primary transcript.
Identifier: GO:0000447
Parent terms: is a endonucleolytic cleavage of tricistronic rRNA transcript (SSU-rRNA, 5.8S rRNA, LSU-rRNA); part of maturation of SSU-rRNA from tricistronic rRNA transcript (SSU-rRNA, 5.8S rRNA, LSU-rRNA); part of maturation of 5.8S rRNA from tricistronic rRNA transcript (SSU-rRNA, 5.8S rRNA, LSU-rRNA)
